Gene set: Male Infertility
Species: Homo sapiens
Database: Harmonizome dataset DisGeNET Gene-Phenotype Associations
Link: https://www.disgenet.org/browser/0/1/0/C0021364
Set type: phenotype
Association: gene-phenotype associations curated from genetic association studies
Measurement: genetic association by data aggregation from genome-wide association and other genetic association studies

Genes (488):
SEPTIN12 RNF212 CYP1A1 IL37 MAP2K1 NOS3 DDX25 DNASE1 AZIN1 PSAT1 ABCB1 DNAJB13 SETD2 CAT DNAI2 LRRC8A PRY2 RNF19A AGT FKBP4 DAZ1 TXN PIWIL2 BRCA1 CBL
SNRPN APOB E2F1 RAD23B AHRR CLEC7A HAP1 RPL10L SOX11 SPATA16 DCAF17 HSPA1A SLC9A8 BRDT CDY1B STMN1 ATP6V0A2 EIF4G3 RABL2B DNAAF4 ADIPOQ HOOK1 MRPS30 ACP3 PARK7
ACSL6 IGF1 VDAC2 ERCC4 RNF220 EPPIN VAMP7 ZFPM2 POLR2F MSH2 PATE1 ZMYM3 PLAU TUSC1 SIRT1 LRWD1 USP9Y PCBD1 GNAT3 CABYR VEGFA ASAP1 RNF216 DNAH1 TSPY3
DNMT1 TBC1D20 CYP19A1 MEST MTPAP TSPY1 FOXO1 PICK1 PDAP1 HFE CPEB1 POLDIP2 TERT IL1A UBE2B VDAC3 MSH5 RPL10 SOX9 POMC DEFB126 AGFG1 INSL3 HIF1A RANBP3
NR1H4 GSTM2 MAPK1 DRC5 SULT2A1 IGFALS PERP HRG TNF CRP CCNA1 SUN5 SPATA9 MAP3K1 SMN2 AMH GDNF CDY1 SEMG1 DAZ2 DNMT3L FSHR MAPK14 WWOX CCDC62
HSPA2 IL18 TGFB1 DKKL1 ELOVL2 CRISP2 VPS54 STK24 TEX11 KLK3 SLCO2A1 ATP2B1 PRB3 PXT1 BECN1 LIG4 SET KIT GRAP2 SOD1 PDE11A IL1RN PRKDC DEFB1 ALDH2
PPM1D RABL2A PIP THRB KITLG IZUMO3 MLH3 POLL SOX10 PYGO2 PARP1 DNAI1 HSPA1B POC1A PIK3CD BMP8A NR3C1 CYP2D6 CATSPER2 AHR BDNF AGRP CYP17A1 TSSK4 CFAP70
SOX3 PIK3CB MTR KATNAL1 PMFBP1 CDC14A PARPBP SMN1 HOXD11 CLC HSPA4L FBXO43 GATA4 SLC25A31 CFAP43 SOD3 SHBG PMS2 EMC10 NOS2 CLCA4 TBC1D9 BSCL2 NFE2L2 SLC1A1
RBMXL2 TDRD7 GPRC6A PAPOLA DDX3Y GADD45G CIB1 STX2 GSTK1 H1-7 ESR2 APEX1 ADAMTS5 TARDBP ATP2B4 SPO11 DMWD CLDN2 GGCT NR0B1 PSMA8 TUSC2 ADAMTS1 SRGN GBA2
WT1 CTNS CLOCK PIK3CA SELENOP LDHC YBX2 ANXA5 FKBP6 BOLL SPEF2 ERCC1 MAGEB4 DNMT3B ACE SPATA31A1 AHSA1 H2BW1 ODAD3 ATM QRICH2 PGR ACSBG2 PHF7 KDR
SOD2 SLC16A7 NANOS3 PRDX5 ADGRG2 DNAH9 BRD2 CEP131 BPY2B AIMP2 TIMP2 SYCP3 ELP1 TSSK1B STAG3 NCOA5 GH1 BCL2 GNLY AKAP4 AR NME8 RBMY1A1 CFAP65 GMNC
GGNBP2 AMHR2 DNAAF5 SLC26A8 NRF1 MOV10L1 FSHB DPF3 SLCO6A1 PTPN11 CGA ERCC2 FAM20C TP53 ENO4 PLCZ1 KMT2D TTC29 TAS1R3 PRDM9 MORC4 PPP1CC CFAP69 CDC25A BPY2C
BAX HLA-B SPATA20 REG3A NPEPPS MMP2 LIPE PLAG1 TSPYL1 FCGR2A ENO1 KLHL10 GNRH1 GSTT1 XRCC3 MKRN2 CST8 INHA DICER1 CST3 TAF7L PIK3CG SLC22A5 LEPR SPMAP2
IFT140 DAZ3 ACTB CNOT7 TSC22D3 CYP1B1 ODF1 PELP1 RGN CMPK2 RAD21L1 LGR6 ESR1 MTHFR AURKC DAZ4 TEP1 CSTF2T PRPS2 FAS FATE1 TYSND1 USP26 PRM2 DAZL
BPY2 GALNTL5 SNURF VIP USF1 PRC1 GPX4 CSNK2A2 TNP1 CPXM2 DNAH17 HLA-DQB1 GBA1 SOX30 HSFY2 GSTM1 MNS1 PUM2 NANOS2 NPHP4 DYNLT1 DDX4 SAT2 DMRT1 DNMT3A
RPTOR SLC26A3 MDM2 MRC1 PIWIL1 NSUN7 IFT38 CREM FOXO3 UTP14C MMP7 CMTM4 TGFB3 XPA NAT2 SPAG16 TEX101 PDIA3 PDZK1 COMT MMP9 NLRP3 PRM1 ARTN NOS1
HLA-A STRC MTHFD1 CASP9 PGAM4 OGG1 LHCGR FANCM RNF4 HSPB1 SLC25A5 PPP2R3C CYP2B6 SEMA5B BMPR1B APOE PRDX6 GSTP1 MPG CMPK1 LHB TSPY10 DNAAF3 BMAL1 EGR4
IGF2 TP63 NR2E1 SMAD1 HOXD13 IZUMO1 CRK NR5A1 IL11 CFAP44 PIWIL4 BRAF AGTPBP1 PON1 PRSS37 MTRR VMA22 CFAP251 ARMC2 CFTR ARL2BP RAG1 TDRD6 BRCA2 PDHA2
BGLAP LEP DROSHA CRYGD IL1B TEX15 KRT18 HSF1 CETN2 POLG ALKBH5 OAZ3 HMOX1 HPGDS ADAMTS16 GAS6 HSF2 DNAH5 GOLGA2 SLC19A1 PROS1 GCM2 AGBL5 DDX3X DMRT3
HSFY1 LAMA1 OXTR ASAP2 IL6 MLH1 DNM1L SRY TDRD1 XRCC1 AK7 CATSPER1 NPR2
